Organism: Mus musculus
Source: Gene Ontology annotations
Aspect: biological process
Evidence codes: IBA biological aspect of ancestor; IDA direct assay; IEA electronic annotation; IGI genetic interaction; IMP mutant phenotype; ISO sequence orthology; ISS sequence or structural similarity; TAS traceable author statement

Genes annotated directly (12):
- Bcl2 (B cell leukemia/lymphoma 2): acts upstream of or within, IDA (occurs in retina) PMID:9009190
- Bex1 (brain expressed X-linked 1): acts upstream of or within, IMP PMID:20731761
- Cspg5 (chondroitin sulfate proteoglycan 5): involved in, IBA
- Enpp1 (ectonucleotide pyrophosphatase/phosphodiesterase 1): involved in, IMP (part of spinal cord development) PMID:21935678
- Folr1 (folate receptor alpha): involved in, IMP (part of response to axon injury) PMID:20424322
- Jak2 (Janus kinase 2): involved in, ISS; ISO; IEA
- Jun (Jun proto-oncogene, AP-1 transcription factor subunit): acts upstream of or within, IMP (occurs in facial nerve) PMID:15233917
- Mag (myelin-associated glycoprotein): acts upstream of or within, IGI with Bex1 PMID:20731761
- Mapk8ip3 (mitogen-activated protein kinase 8 interacting protein 3): involved in, ISS; ISO
- Mtr (5-methyltetrahydrofolate-homocysteine methyltransferase): involved in, ISO; IEA
- Nrep: involved in, IBA; IEA
- Rtn4rl2 (reticulon 4 receptor-like 2): involved in, TAS PMID:14664809

Genes annotated directly: involved in, IEA (4):
Chl1 Ctnna1 Dag1 Isl1

Genes annotated directly: involved in, ISO (4):
- Erbb2 (erb-b2 receptor tyrosine kinase 2)
- Dhfr (dihydrofolate reductase)
- Nefh (neurofilament, heavy polypeptide)
- Cntf (ciliary neurotrophic factor)

Shown not to apply (2):
- Apoe (apolipoprotein E): acts upstream of or within, IGI with Apoa1 PMID:7798939
- Apoa1 (apolipoprotein A-I): acts upstream of or within, IGI with Apoe PMID:7798939

Further genes annotated to more specific terms (8):
Apoa4, Apod, Lamb2, Map1b, Mmp2, Nefl, Tnc, Tspo

GO term: axon regeneration
The regrowth of axons following their loss or damage.
Identifier: GO:0031103
Parent terms: is a neuron projection regeneration; is a response to axon injury; is a axon development
Child terms with annotated genes: peripheral nervous system axon regeneration (7); sprouting of injured axon (1)
